Set: GOBP_PRONEPHROS_DEVELOPMENT
Species: Homo sapiens
Database: MSigDB 2026.2.Hs, GO biological process
Description: pronephros development
Exact source: GO:0048793

Members (8):
CEP290, HNF1B, LHX1, OSR1, OSR2, PAX2, PAX8, SEC61A1
